Staphylococcus phage G15: curated Gene Ontology annotations
Source: UniProt-GOA
Evidence codes: IDA direct assay; ISS sequence or structural similarity

N-acetylmuramoyl-L-alanine amidase activity (molecular function, GO:0008745)
- lysGH15 (Endolysin LysGH15): enables, ISS

viral release from host cell by cytolysis (biological process, GO:0044659)
- lysGH15: involved in, IDA PMID:21048011
